Transcription factor: ZNF416 (zinc finger protein 416)
Species: Homo sapiens
Database: ChEA3 tissue library, retina
Content: genes co-expressed with the factor in samples of this tissue

Co-expressed genes (300):
ZCCHC3, KAT14, GSPT2, USP51, ZNF222, ZNF304, PIGU, POLDIP3, GID8, GABARAP, AXIN2, SHLD1, EPHX3, RNF185, TRAPPC2B, AAR2, ZNF784, XXBAC-B444P24.10, PEX12, MAGEH1, CCDC97, EIF3L, VPS33B, RP11-468E2.1, ZNF132,
DRG1, SAMM50, ATXN10, ZNF18, COPZ1, ATP5PO, ZNF57, CTD-2369P2.12, NSFL1C, SMIM26, FIZ1, TMEM230, SPG21, YBEY, RNF167, SLC25A17, IFT52, FUZ, TMEM254, GGA2, METTL9, N4BP1, ZNF615, ADSS1, ZNF473,
TSPAN6, PATZ1, FBXO7, DERL2, STK24, EPB41L4B, ST6GALNAC2, FUNDC1, ARMCX5, TSPYL3, UQCRB, TTYH2, DMRTC1B, TUBB4A, UXT, ZNF211, TTLL4, ARNT2, SMARCB1, RPS4X, RPS11, GSTA1, SRR, COX7A2L, ZNF671,
AHCYL2, ASB12, RTCB, NKIRAS2, CTC-435M10.3, EOLA1, ZBTB33, RP11-326A19.5, SLC46A1, AP1S2, ABCB7, ACTR10, CSPG5, NDUFA1, LCMT1, OR7E29P, PDZD11, SLC6A8, RTL6, CSNK1E, PPP1R11, TEX2, AC011043.1, ZNF134, TMLHE,
RP11-889L3.4, MRPL40, RSPH14, SYS1, GZF1, GEMIN8, TM6SF2, ERMN, ZNF582, GDF11, COX7B, OPCML, CENPBD1P, CYYR1, PGBD3, SLC39A6, NANOS1, SUMO3, IL13RA2, MPDU1, GPCPD1, EFHC2, GPS2P1, SLC19A1, LINC03040,
BAIAP2L2, LPCAT3, SELENOW, SOX9, ZNF511-PRAP1, ACOT8, BEST1, ZNF274, PHKA2, SOSTDC1, ANAPC13, PRKCQ, PI4KA, NBDY, CRYL1, ZDHHC4, PCIF1, ZNF816, COX6B1, KRT10-AS1, RAB38, SOX10, DESI1, ZDHHC9, C14orf180,
PSEN1, FAM13A, SNX12, CCDC159, UQCRFS1, NEDD4L, TXN2, SLC39A12, ZNF317, DTNA, SLC13A3, SERPINF2, GYG2, ZNF175, DUSP4, DENND1C, PIP4P2, PPP1R13B, IGBP1, RSAD1, COMMD6, CLTRN, SERPINF1, ZMYM3, PLD5,
COX7C, EBF4, DAZAP2, MPP2, TDRP, SRP14, CDHR5, ZNF763, LRRC20, DNAL4, LYRM9, NFE2L3P1, LMBRD1, HPS4, RPL39, ST13, SMG8, SEMA4A, COX4I2, BCRP3, SHBG, TBL1X, CAPN3, ARL2BP, ZNRF3,
STX8, KLHL22, FAM32A, ERGIC3, MROH8, TMEM86A, SAP30BP, DCAKD, UBE2R2, SARAF, SNU13, UNC13D, MED24, MMEL1, ATP5MG, SLC45A2, TMEM98, AC016582.2, BMP7, ZNF174, PHETA2, TMEM205, C16orf96, THRA, LRAT,
APLP1, TRAFD1, KCNQ4, SNTA1, PITPNA, PSMF1, FLRT3, PYGO2, OSBPL1A, CD79B, RNF103, L3MBTL2, MFRP, UFC1, BCO1, H1-9P, PTOV1, LRRC75B, NTNG1, DHRSX, ZNF565, BTC, TNFRSF14, CYB5R2, EEIG1,
CSF1R, OCA2, RTL5, ABI1, SKIC8, NIPSNAP1, ABR, TMEM125, NMRK2, ESD, SMYD5, ACO2, ST3GAL4, ZNF614, AC144568.4, NCCRP1, SUCLG1, ARAF, SIRT2, DYNLRB2, ALAS1, NDUFA8, UPK3A, ZNF627, CTD-2207O23.12,
IFTAP, GRAMD4, ZFYVE1, ELMO2, ATPAF1, NTN5, RAB27A, C22orf31, RDH11, PDK2, TCEA1P3, NDUFA6, SIAH1, PTH, HOMER2, RRAGB, MAGED2, SUPT5H, SLC9A8, ZBED3, DUSP16, CYB5R1, HACL2, TOMM7, PNPLA3
